achromatopsia 4
Caenorhabditis elegans, Alliance of Genome Resources disease annotations

An achromatopsia that has material basis in homozygous or compound heterozygous mutation in the GNAT2 gene on chromosome 1p13.

Identifier: DOID:0110010
Synonyms: ACHM4; GNAT2-RELATED CONDITION; GNAT2-RELATED DISORDERS
Parent terms: is a achromatopsia; is a Hereditary Eye Diseases
Evidence codes: IEA electronic annotation

Associated genes (2):
- gpa-16 (Guanine nucleotide-binding protein alpha-16 subunit): implicated via orthology, IEA based on GNAT2 (Hsa), Gnat2 (Mmu)
- gpa-4 (Guanine nucleotide-binding protein alpha-4 subunit): implicated via orthology, IEA based on GNAT2 (Hsa)
